Gene set: nephrogenic adenofibroma
Species: Homo sapiens
Database: Harmonizome dataset DISEASES Text-mining Gene-Disease Association Evidence Scores
Set type: disease
Association: gene-disease associations from automated text-mining of biomedical literature
Measurement: association by text-mining

Genes (12):
- MAF (MAF bZIP transcription factor)
- SS18 (SS18 subunit of BAF chromatin remodeling complex)
- CALD1 (caldesmon 1)
- KRT7 (keratin 7)
- WT1 (WT1 transcription factor)
- MYOG (myogenin)
- CD24 (CD24 molecule)
- MYOD1 (myogenic differentiation 1)
- B3GAT1 (beta-1,3-glucuronyltransferase 1)
- CD34 (CD34 molecule)
- NF1 (neurofibromin 1)
- NCAM1 (neural cell adhesion molecule 1)
